Transcription factor: BRD3 (bromodomain containing 3) (part 2 of 3)
Species: Homo sapiens
Database: TFLink, small- and large-scale evidence

Targets, continued:
GPA33 GPAA1 GPALPP1 GPAM GPANK1 GPAT3 GPAT4 GPATCH1 GPATCH11 GPATCH2L GPATCH3 GPATCH4 GPATCH8 GPBP1 GPBP1L1 GPC1 GPC2 GPC4 GPCPD1 GPD1L GPD2 GPER1 GPHN GPI GPKOW
GPLD1 GPN1 GPN2 GPN3 GPNMB GPR101 GPR107 GPR108 GPR137 GPR137C GPR146 GPR148 GPR150 GPR155 GPR157 GPR158 GPR160 GPR161 GPR162 GPR17 GPR176 GPR180 GPR19 GPR21 GPR3
GPR37 GPR39 GPR63 GPR68 GPR75 GPR85 GPRASP2 GPRASP3 GPRC5A GPRC5B GPRC5C GPRIN1 GPRIN3 GPS1 GPS2 GPSM1 GPSM2 GPSM3 GPT2 GPX1 GPX3 GPX4 GPX8 GRAMD1A GRAMD1B
GRAMD2B GRAMD4 GRB10 GRB2 GRB7 GREB1 GREB1L GREM1 GREM2 GRHL1 GRHL3 GRHPR GRIA2 GRIA3 GRIK3 GRIK4 GRIN2D GRINA GRIP1 GRIPAP1 GRK2 GRK3 GRK4 GRK5 GRK6
GRM8 GRN GRPEL1 GRPEL2 GRSF1 GRWD1 GRXCR2 GSAP GSDMA GSDMD GSDME GSE1 GSK3A GSK3B GSN GSPT2 GSR GSS GSTA4 GSTCD GSTK1 GSTM3 GSTO1 GSTO2 GSTP1
GSTZ1 GTF2A1 GTF2A2 GTF2B GTF2E1 GTF2E2 GTF2F1 GTF2F2 GTF2H2C GTF2H3 GTF2H4 GTF2H5 GTF2I GTF2IRD1 GTF3A GTF3C1 GTF3C2 GTF3C3 GTF3C4 GTF3C5 GTF3C6 GTPBP1 GTPBP10 GTPBP2 GTPBP3
GTPBP4 GTPBP8 GTSE1 GTSF1 GUCD1 GUCY1A1 GUF1 GUK1 GULP1 GUSB GVQW3 GXYLT1 GXYLT2 GYG1 GYPC GYS1 GZF1 H1-0 H1-10 H1-2 H1-3 H1-4 H1-5 H2AC11 H2AC12
H2AC20 H2AC21 H2AC25 H2AC4 H2AC6 H2AC7 H2AJ H2AZ1 H2AZ2 H2BC11 H2BC12 H2BC13 H2BC15 H2BC17 H2BC18 H2BC21 H2BC26 H2BC4 H2BC5 H2BC9 H3-3A H3C1 H4C1 HAAO HABP2
HABP4 HACD1 HACD2 HACD3 HACD4 HACE1 HACL1 HACL2 HADH HAGH HAGHL HAND1 HAND2 HAO2 HAP1 HAPLN1 HAPSTR1 HARBI1 HARS1 HARS2 HAS2 HASPIN HAT1 HAUS2 HAUS3
HAUS4 HAUS5 HAUS6 HAUS7 HAUS8 HAVCR1 HAVCR2 HAX1 HBEGF HBP1 HBS1L HCFC1 HCFC1R1 HCFC2 HCLS1 HCN3 HDAC1 HDAC11 HDAC2 HDAC3 HDAC4 HDAC5 HDAC6 HDAC7 HDAC8
HDAC9 HDDC2 HDDC3 HDGF HDGFL2 HDGFL3 HDHD2 HDHD3 HDHD5 HDIP1 HDLBP HEATR1 HEATR3 HEATR5A HEATR5B HEATR6 HEBP1 HEBP2 HECTD1 HECTD2 HECTD3 HECTD4 HECW1 HECW2 HEG1
HELB HELLS HELQ HELT HELZ HELZ2 HEMK1 HEMK2 HERC1 HERC3 HERC4 HERC5 HERC6 HERPUD1 HERPUD2 HES1 HES4 HES6 HES7 HESX1 HEXA HEXB HEXD HEXIM1 HEXIM2
HEY2 HFM1 HGD HGF HGH1 HGS HGSNAT HHAT HHIP HHIPL2 HIBADH HIBCH HIC1 HIF1A HIF1AN HIGD1A HIGD2A HIGD2B HIKESHI HILPDA HINFP HINT1 HINT2 HINT3 HIP1
HIP1R HIPK1 HIPK2 HIPK3 HIRA HIRIP3 HIVEP1 HIVEP3 HJURP HJV HK1 HK2 HLA-A HLA-C HLA-DMA HLA-DMB HLA-DOA HLA-DPB1 HLA-DQA1 HLA-F HLCS HLF HLTF HM13 HMBOX1
HMCES HMCN1 HMG20A HMG20B HMGA1 HMGA2 HMGB1 HMGB2 HMGCLL1 HMGCR HMGCS1 HMGN1 HMGN2 HMGN3 HMGN4 HMGN5 HMGXB3 HMGXB4 HMMR HMOX1 HMOX2 HNF4G HNMT HNRNPA0 HNRNPA1
HNRNPA2B1 HNRNPA3 HNRNPAB HNRNPC HNRNPD HNRNPDL HNRNPF HNRNPH1 HNRNPH2 HNRNPH3 HNRNPK HNRNPL HNRNPLL HNRNPM HNRNPR HNRNPU HNRNPUL1 HNRNPUL2 HNRNPUL2-BSCL2 HOMER1 HOMER2 HOMER3 HOMEZ HOOK1 HOOK2
HOOK3 HOPX HOXA1 HOXA10 HOXA11 HOXA13 HOXA2 HOXA3 HOXA4 HOXA5 HOXA6 HOXA7 HOXA9 HOXB13 HOXB2 HOXB3 HOXB4 HOXB5 HOXB6 HOXB7 HOXB8 HOXB9 HOXC10 HOXC12 HOXC13
HOXC4 HOXC8 HOXC9 HOXD11 HOXD12 HOXD3 HOXD8 HP1BP3 HPCAL1 HPD HPF1 HPGD HPN HPRT1 HPS1 HPS3 HPS4 HPS6 HPSE2 HR HRAS HRCT1 HRH1 HRK HROB
HS1BP3 HS2ST1 HS3ST3A1 HS3ST3B1 HS6ST1 HS6ST3 HSBP1 HSCB HSD11B1 HSD11B1L HSD17B10 HSD17B11 HSD17B14 HSD17B4 HSD17B6 HSD17B8 HSDL1 HSDL2 HSF1 HSF2 HSF2BP HSF4 HSP90AA1 HSP90AB1 HSP90B1
HSPA12A HSPA13 HSPA14 HSPA1A HSPA1B HSPA1L HSPA2 HSPA4 HSPA4L HSPA5 HSPA6 HSPA8 HSPA9 HSPB1 HSPB3 HSPB6 HSPB8 HSPB9 HSPBAP1 HSPBP1 HSPD1 HSPE1 HSPE1-MOB4 HSPG2 HSPH1
HTATIP2 HTATSF1 HTD2 HTR1D HTR3A HTR3B HTR7 HTRA2 HTRA3 HTT HUNK HUS1 HUWE1 HVCN1 HYAL3 HYAL4 HYCC2 HYI HYLS1 HYOU1 HYPK IAH1 IARS1 IARS2 IBA57
IBTK ICA1L ICAM1 ICAM2 ICAM4 ICAM5 ICE1 ICE2 ICMT ICOS ID1 ID2 ID3 ID4 IDE IDH1 IDH2 IDH3A IDH3B IDH3G IDI1 IDNK IDS IDUA IER2
IER5 IFFO1 IFFO2 IFI16 IFI27L1 IFI27L2 IFI30 IFI35 IFI44 IFI44L IFI6 IFIH1 IFIT2 IFIT3 IFIT5 IFITM10 IFITM2 IFITM3 IFNAR1 IFNAR2 IFNGR1 IFNGR2 IFNLR1 IFRD1 IFRD2
IFT122 IFT140 IFT172 IFT20 IFT22 IFT25 IFT27 IFT38 IFT46 IFT52 IFT54 IFT56 IFT57 IFT70A IFT70B IFT74 IFT80 IFT81 IFTAP IGDCC4 IGF1 IGF1R IGF2BP1 IGF2BP2 IGF2BP3
IGF2R IGFBP3 IGFBP5 IGFBP6 IGFBP7 IGFL2 IGFL4 IGFLR1 IGHMBP2 IGLC1 IGLJ1 IGLL5 IGLV1-47 IGLV1-51 IGLV10-54 IGLV2-14 IGSF9B IHO1 IK IKBIP IKBKB IKBKE IKBKG IKZF2 IKZF3
IKZF4 IKZF5 IL10RA IL10RB IL11 IL11RA IL12A IL12B IL13RA1 IL15 IL15RA IL17D IL17F IL17RB IL17RC IL17RD IL1B IL1R1 IL1RAP IL20RB IL21R IL23A IL31RA IL34 IL36B
IL36RN IL40 IL4I1 IL5 IL5RA IL6 IL6R IL6ST IL7 IL7R ILF2 ILF3 ILK ILKAP ILRUN IMMP1L IMMP2L IMMT IMP3 IMP4 IMPA1 IMPA2 IMPACT IMPDH1 IMPDH2
INAFM1 INCA1 INCENP ING1 ING2 ING3 ING4 ING5 INHA INHBA INHBB INKA2 INO80 INO80B INO80B-WBP1 INO80C INO80D INO80E INPP1 INPP4A INPP4B INPP5A INPP5B INPP5F INPP5J
INPP5K INPPL1 INSIG1 INSIG2 INSR INSYN1 INSYN2B INTS1 INTS10 INTS11 INTS12 INTS13 INTS14 INTS15 INTS2 INTS3 INTS4 INTS5 INTS6 INTS6L INTS7 INTS8 INTS9 INTU INVS
IP6K1 IP6K2 IPCEF1 IPMK IPO11 IPO13 IPO4 IPO5 IPO7 IPO8 IPO9 IPPK IQCC IQCE IQCH IQCJ IQCJ-SCHIP1 IQCK IQGAP1 IQGAP2 IQGAP3 IQSEC1 IQSEC2 IRAK1 IRAK1BP1
IRAK4 IREB2 IRF1 IRF2 IRF2BP1 IRF2BP2 IRF2BPL IRF3 IRF4 IRF6 IRF9 IRGQ IRS1 IRS2 IRX3 ISCA1 ISCA2 ISCU ISG15 ISG20 ISG20L2 ISL1 ISL2 ISLR2 ISM1
ISOC1 ISOC2 IST1 ISY1 ISYNA1 ITCH ITFG2 ITGA1 ITGA2 ITGA2B ITGA3 ITGA4 ITGA5 ITGA6 ITGA7 ITGA8 ITGAE ITGAV ITGB1 ITGB1BP1 ITGB2 ITGB3BP ITGB4 ITGB5 ITGB7
ITGB8 ITGBL1 ITIH4 ITK ITM2B ITM2C ITPA ITPK1 ITPKA ITPKB ITPKC ITPR2 ITPR3 ITPRID2 ITPRIP ITPRIPL2 ITSN1 ITSN2 IVD IVNS1ABP IWS1 IZUMO1 IZUMO4 JADE1 JADE2
JADE3 JAG1 JAGN1 JAK2 JAK3 JAKMIP1 JAKMIP2 JAM2 JAM3 JARID2 JAZF1 JCHAIN JKAMP JMJD1C JMJD4 JMJD6 JMJD7 JMY JOSD1 JOSD2 JPH1 JPH2 JPT1 JPT2 JRK
JRKL JSRP1 JUN JUNB JUND KAAG1 KANK1 KANK2 KANK3 KANK4 KANSL1 KANSL1L KANSL2 KANSL3 KANTR KARS1 KASH5 KAT14 KAT2A KAT2B KAT5 KAT6A KAT6B KAT7 KAT8
KATNA1 KATNAL1 KATNAL2 KATNB1 KATNBL1 KATNIP KAZALD1 KAZN KBTBD11 KBTBD2 KBTBD3 KBTBD4 KBTBD6 KBTBD7 KBTBD8 KCMF1 KCNA2 KCNAB1 KCNB1 KCNC3 KCNC4 KCNE4 KCNG1 KCNG3 KCNH1
KCNH2 KCNH3 KCNH5 KCNH8 KCNIP2 KCNJ11 KCNJ15 KCNJ16 KCNJ2 KCNK1 KCNK4 KCNK6 KCNMA1 KCNN3 KCNQ2 KCNQ5 KCNS2 KCNS3 KCNT2 KCTD1 KCTD10 KCTD11 KCTD12 KCTD13 KCTD14
KCTD15 KCTD16 KCTD19 KCTD2 KCTD20 KCTD21 KCTD3 KCTD4 KCTD5 KCTD6 KCTD7 KCTD8 KCTD9 KDELR1 KDELR2 KDELR3 KDF1 KDM1A KDM1B KDM2A KDM2B KDM3A KDM4A KDM4B KDM4C
KDM4D KDM5A KDM5B KDM5C KDM5D KDM6A KDM6B KDM7A KDM8 KDR KDSR KEAP1 KGD4 KHDC1 KHDC4 KHDRBS1 KHDRBS2 KHDRBS3 KHK KHNYN KHSRP KIAA0040 KIAA0232 KIAA0319 KIAA0319L
KIAA0513 KIAA0586 KIAA0753 KIAA0825 KIAA0930 KIAA1143 KIAA1191 KIAA1328 KIAA1586 KIAA1671 KIAA1958 KIAA2012 KIAA2013 KICS2 KIF11 KIF13A KIF13B KIF14 KIF15 KIF16B KIF18A KIF18B KIF1A KIF1B KIF1C
KIF20A KIF20B KIF21A KIF22 KIF23 KIF26B KIF27 KIF2A KIF2C KIF3A KIF3B KIF4A KIF5A KIF5B KIF5C KIF6 KIF7 KIF9 KIFAP3 KIFBP KIFC1 KIFC2 KIFC3 KIN KIRREL1
KISS1R KIZ KLC1 KLC2 KLC4 KLF10 KLF11 KLF13 KLF15 KLF16 KLF2 KLF3 KLF5 KLF6 KLF7 KLHDC1 KLHDC10 KLHDC2 KLHDC3 KLHDC4 KLHDC7A KLHDC8B KLHDC9 KLHL10 KLHL11
KLHL12 KLHL13 KLHL14 KLHL17 KLHL18 KLHL2 KLHL20 KLHL21 KLHL22 KLHL23 KLHL24 KLHL25 KLHL26 KLHL27 KLHL29 KLHL3 KLHL32 KLHL36 KLHL41 KLHL42 KLHL5 KLHL6 KLHL7 KLHL8 KLHL9
KLK10 KLK8 KLLN KLRG1 KMO KMT2A KMT2B KMT2C KMT2D KMT2E KMT5A KMT5B KMT5C KNL1 KNSTRN KNTC1 KPNA1 KPNA2 KPNA4 KPNA5 KPNA6 KPNB1 KPTN KRABD2 KRABD3
KRABD4 KRABD5 KRAS KRCC1 KREMEN1 KREMEN2 KRI1 KRIT1 KRR1 KRT10 KRT10-AS1 KRT15 KRT18 KRT19 KRT20 KRT222 KRT7 KRT8 KRT80 KRT86 KRTAP2-3 KRTAP2-4 KRTAP21-3 KRTAP3-1 KRTAP4-16
KRTAP4-8 KRTCAP2 KSR1 KSR2 KTI12 KTN1 KXD1 KY KYAT1 KYAT3 L1TD1 L3HYPDH L3MBTL1 L3MBTL2 L3MBTL3 L3MBTL4 LACC1 LACTB LACTB2 LAD1 LAGE3 LAMA1 LAMA2 LAMA3 LAMA4
LAMA5 LAMB1 LAMB2 LAMB3 LAMC1 LAMC2 LAMP1 LAMP5 LAMTOR1 LAMTOR2 LAMTOR3 LAMTOR4 LAMTOR5 LANCL1 LANCL2 LANCL3 LAP3 LAPTM4A LARP1 LARP1B LARP4 LARP4B LARP6 LARP7 LARS1
LARS2 LAS1L LASP1 LAT LAT2 LATS1 LATS2 LAX1 LAYN LBHD1 LBR LBX1 LCA5 LCA5L LCK LCLAT1 LCMT2 LCOR LCP1 LDAF1 LDAH LDB1 LDB2 LDHA LDHB
LDLR LDLRAD4 LDLRAP1 LDOC1 LEF1 LEFTY1 LEFTY2 LEKR1 LEMD2 LEMD3 LENG1 LENG8 LEO1 LEPR LEPROT LEPROTL1 LETM1 LETM2 LETMD1 LFNG LGALS1 LGALS3 LGALS3BP LGALS8 LGALSL
LGMN LGR5 LHFPL1 LHFPL6 LHPP LHX1 LHX2 LHX6 LHX9 LIAS LIAT1 LIFR LIG1 LIG3 LIG4 LIMA1 LIMD1 LIMK1 LIMS1 LIMS2 LIN28A LIN28B LIN37 LIN52 LIN54
LIN7B LIN7C LIN9 LINC02693 LINC03042 LINGO1 LINS1 LIPA LIPC LIPE LIPG LIPH LIPT1 LIPT2 LITAF LIX1L LLGL1 LLPH LMAN1 LMAN1L LMAN2 LMAN2L LMBR1 LMBR1L LMBRD1
LMBRD2 LMCD1 LMF1 LMF2 LMLN LMNA LMNB1 LMNB2 LMNTD1 LMNTD2 LMO4 LMO7 LMO7DN LMTK3 LNP1 LNPEP LNPK LNX1 LNX2 LOC102724594 LOC112694756 LOC441493 LOC645967 LONP1 LONP2
LONRF1 LONRF3 LOX LOXHD1 LOXL1 LOXL3 LPAR1 LPAR5 LPCAT1 LPCAT2 LPCAT3 LPCAT4 LPGAT1 LPIN1 LPIN2 LPIN3 LPP LPXN LRATD1 LRATD2 LRBA LRCH1 LRCH3 LRCH4 LRFN3
LRFN4 LRGUK LRIF1 LRIG1 LRIG2 LRIG3 LRIT3 LRMDA LRP1 LRP10 LRP11 LRP12 LRP1B LRP2 LRP2BP LRP3 LRP4 LRP5 LRP5L LRP6 LRP8 LRPAP1 LRPPRC LRR1 LRRC1
LRRC14 LRRC14B LRRC17 LRRC2 LRRC20 LRRC23 LRRC24 LRRC27 LRRC28 LRRC34 LRRC36 LRRC37A3 LRRC37B LRRC3C LRRC40 LRRC41 LRRC42 LRRC45 LRRC46 LRRC49 LRRC52 LRRC57 LRRC58 LRRC59 LRRC61
LRRC63 LRRC7 LRRC75A LRRC75B LRRC8A LRRC8B LRRC8C LRRC8D LRRC8E LRRCC1 LRRD1 LRRFIP1 LRRFIP2 LRRIQ1 LRRIQ3 LRRK1 LRRK2 LRRN1 LRRN4 LRRTM2 LRRTM4 LRSAM1 LRTOMT LRWD1 LSG1
LSM1 LSM10 LSM11 LSM12 LSM14A LSM14B LSM2 LSM3 LSM4 LSM5 LSM6 LSM7 LSM8 LSMEM1 LSP1 LSR LSS LTA4H LTAP1 LTB4R LTBP1 LTBP2 LTBP3 LTBP4 LTBR
LTN1 LTO1 LTV1 LUC7L LUC7L2 LUC7L3 LUM LURAP1 LURAP1L LUZP1 LXN LY6G5C LY6K LY9 LY96 LYAR LYL1 LYN LYPD1 LYPD5 LYPD6 LYPD6B LYPLA1 LYPLA2 LYPLAL1
LYRM1 LYRM2 LYRM4 LYRM7 LYRM9 LYSET LYSMD1 LYSMD2 LYSMD3 LYSMD4 LYST LZIC LZTFL1 LZTR1 LZTS1 LZTS2 M1AP M6PR MACC1 MACF1 MACIR MACO1 MACROD1 MACROD2 MACROH2A1
MACROH2A2 MAD1L1 MAD2L1 MAD2L1BP MAD2L2 MADCAM1 MADD MAEA MAF MAF1 MAFA MAFB MAFF MAFG MAGEA1 MAGEB6B MAGED1 MAGED2 MAGEF1 MAGEH1 MAGI1 MAGI2 MAGI3 MAGIX MAGOH
MAGOHB MAGT1 MAIP1 MAK16 MALSU1 MALT1 MAML1 MAML2 MAML3 MAMSTR MAN1A1 MAN1A2 MAN1B1 MAN1C1 MAN2A1 MAN2A2 MAN2B1 MAN2B2 MAN2C1 MANBA MANBAL MANEA MANF MANSC1 MAOA
MAP1A MAP1B MAP1LC3A MAP1LC3B MAP1LC3B2 MAP1S MAP2 MAP2K1 MAP2K2 MAP2K3 MAP2K4 MAP2K5 MAP2K6 MAP2K7 MAP3K1 MAP3K10 MAP3K11 MAP3K12 MAP3K13 MAP3K14 MAP3K2 MAP3K20 MAP3K21 MAP3K3 MAP3K4
MAP3K5 MAP3K6 MAP3K7 MAP3K7CL MAP3K8 MAP3K9 MAP4 MAP4K1 MAP4K3 MAP4K4 MAP4K5 MAP7 MAP7D1 MAP7D3 MAP9 MAPDA MAPK1 MAPK10 MAPK12 MAPK13 MAPK14 MAPK1IP1L MAPK3 MAPK6 MAPK7
MAPK8 MAPK8IP1 MAPK8IP3 MAPK9 MAPKAP1 MAPKAPK2 MAPKAPK3 MAPKAPK5 MAPKBP1 MAPRE1 MAPRE2 MAPRE3 MAPT MARCHF10 MARCHF3 MARCHF5 MARCHF6 MARCHF7 MARCHF8 MARCHF9 MARCKS MARF1 MARK1 MARK3 MARK4
MARS1 MARS2 MARVELD1 MARVELD3 MASP1 MASP2 MAST1 MAST2 MAST3 MAST4 MASTL MAT2A MAT2B MATCAP1 MATCAP2 MATN2 MATR3 MAU2 MAVS MAX MAZ MB MB21D2 MBD1 MBD2
MBD3 MBD3L1 MBD4 MBD5 MBD6 MBIP MBLAC2 MBNL1 MBNL2 MBNL3 MBOAT1 MBOAT2 MBOAT7 MBP MBTD1 MBTPS1 MBTPS2 MC1R MCAM MCAT MCC MCCC1 MCCC2 MCEE MCF2L
MCF2L2 MCFD2 MCHR2 MCIDAS MCL1 MCM10 MCM2 MCM3 MCM3AP MCM4 MCM5 MCM6 MCM7 MCM8 MCM9 MCMBP MCMDC2 MCOLN1 MCOLN2 MCOLN3 MCPH1 MCRIP1 MCRIP2 MCRS1 MCTP2
MCTS1 MCU MCUB MCUR1 MDC1 MDFIC MDGA1 MDH1 MDH1B MDH2 MDM2 MDM4 MDN1 MDP1 ME1 ME2 ME3 MEA1 MEAF6 MEAK7 MECOM MECP2 MECR MED1 MED10
MED11 MED12L MED13 MED14 MED15 MED16 MED17 MED18 MED19 MED20 MED21 MED22 MED23 MED24 MED25 MED26 MED27 MED28 MED29 MED31 MED4 MED6 MED7 MED8 MED9
MEF2A MEF2B MEF2C MEF2D MEGF10 MEGF8 MEGF9 MEI1 MEIG1 MEIOC MEIOSIN MEIS1 MEIS2 MELK MELTF MEMO1 MEN1 MEOX1 MEPCE MERTK MESD MEST MET METAP1 METAP1D
METAP2 METRNL METTL1 METTL13 METTL14 METTL15 METTL16 METTL17 METTL18 METTL21A METTL22 METTL23 METTL25 METTL25B METTL26 METTL27 METTL2A METTL2B METTL3 METTL4 METTL5 METTL8 METTL9 MEX3A MEX3B
MEX3C MEX3D MFAP1 MFAP2 MFAP3 MFAP3L MFF MFHAS1 MFN1 MFN2 MFNG MFSD1 MFSD11 MFSD12 MFSD2A MFSD6 MFSD8 MGA MGARP MGAT1 MGAT2 MGAT4A MGAT4B MGAT5 MGAT5B
MGLL MGME1 MGMT MGP MGRN1 MGST1 MGST2 MGST3 MIA2 MIA3 MIB1 MIB2 MICAL2 MICAL3 MICALL1 MICALL2 MICB MICOS10 MICOS10-NBL1 MICOS13 MICU1 MICU2 MICU3 MID1IP1 MIDEAS
MIDN MIEF1 MIEF2 MIER1 MIER2 MIER3 MIF MIF4GD MIGA1 MIGA2 MIIP MIMS1 MIMS2 MINDY1 MINDY2 MINDY3 MINDY4 MINK1 MINPP1 MIOS MIP MIPEP MIPOL1 MIR1915HG MIS12
MIS18A MIS18BP1 MISFA MISO1 MISP3 MITD1 MITF MIX23 MKI67 MKKS MKLN1 MKNK1 MKNK2 MKRN1 MKRN2 MKRN2OS MKRN3 MKS1 MKX MLEC MLF1 MLF2 MLH1 MLH3 MLKL
MLLT1 MLLT10 MLLT3 MLLT6 MLNR MLPH MLST8 MLX MLYCD MMAB MMACHC MMADHC MMD MME MMP11 MMP14 MMP16 MMP19 MMP2 MMP23B MMP24OS MMP26 MMP28 MMRN2 MMS19
MMS22L MMUT MN1 MNAT1 MND1 MNS1 MNT MNX1 MOAP1 MOB1A MOB1B MOB3A MOB3C MOB4 MOCOS MOCS1 MOCS2 MOCS3 MOGS MOK MON1A MON1B MON2 MORC2 MORC3
MORF4L1 MORF4L2 MORN1 MORN2 MORN3 MORN4 MORN5 MOSMO MOSPD1 MOSPD2 MOSPD3 MOV10 MOV10L1 MOXD1 MPC1 MPC2 MPDU1 MPDZ MPG MPHOSPH10 MPHOSPH6 MPHOSPH9 MPI MPLKIP MPND
MPP2 MPP7 MPPE1 MPPED2 MPRIP MPST MPV17 MPV17L MPV17L2 MPZ MPZL1 MPZL2 MPZL3 MR1 MRAS MRE11 MREG MRFAP1 MRFAP1L1 MRGBP MRGPRF MRI1 MRM1 MRM2 MRM3
MRNIP MRO MROH1 MROH5 MROH6 MROH8 MRPL1 MRPL10 MRPL11 MRPL12 MRPL13 MRPL14 MRPL15 MRPL16 MRPL17 MRPL18 MRPL19 MRPL2 MRPL20 MRPL21 MRPL22 MRPL24 MRPL27 MRPL3 MRPL30
MRPL32 MRPL33 MRPL34 MRPL35 MRPL36 MRPL37 MRPL38 MRPL39 MRPL4 MRPL40 MRPL42 MRPL43 MRPL44 MRPL45 MRPL46 MRPL47 MRPL48 MRPL49 MRPL51 MRPL52 MRPL53 MRPL54 MRPL55 MRPL57 MRPL58
MRPL9 MRPS10 MRPS11 MRPS12 MRPS14 MRPS15 MRPS16 MRPS18A MRPS18B MRPS18C MRPS2 MRPS21 MRPS22 MRPS23 MRPS24 MRPS25 MRPS26 MRPS27 MRPS28 MRPS30 MRPS31 MRPS33 MRPS34 MRPS35 MRPS5
MRPS6 MRPS7 MRPS9 MRRF MRS2 MRTFA MRTFB MRTO4 MS4A8 MSANTD2 MSANTD3 MSANTD4 MSH2 MSH3 MSH5 MSH6 MSI1 MSI2 MSL1 MSL2 MSL3 MSMP MSN MSRB1 MSRB2
MSRB3 MST1 MSTO1 MSX1 MSX2 MT-CO1 MT-CYB MT-ND1 MT-ND2 MT-ND6 MT1F MT1X MT2A MTA1 MTA2 MTA3 MTAP MTARC2 MTBP MTCH1 MTCH2 MTCL1 MTCL2 MTCP1 MTDH
MTERF1 MTERF3 MTERF4 MTF1 MTF2 MTFMT MTFP1 MTFR1 MTFR1L MTFR2 MTG1 MTG2 MTHFD1 MTHFD1L MTHFD2 MTHFD2L MTHFR MTHFS MTHFSD MTIF2 MTIF3 MTLN MTM1 MTMR10 MTMR11
MTMR12 MTMR14 MTMR2 MTMR3 MTMR4 MTMR6 MTMR7 MTMR9 MTNAP1 MTO1 MTOR MTPAP MTPN MTR MTRES1 MTREX MTRF1 MTRF1L MTRFR MTRR MTSS1 MTSS2 MTTP MTURN MTUS1
MTUS2 MTX1 MTX2 MTX3 MUC1 MUCL3 MUL1 MUS81 MUTYH MVB12A MVB12B MVD MVK MVP MX1 MX2 MXD1 MXD3 MXD4 MXI1 MXRA7 MYADM MYB MYBBP1A MYBL1
MYBL2 MYBPC1 MYBPC2 MYC MYCBP MYCBP2 MYCBPAP MYCL MYCN MYD88 MYDGF MYEF2 MYG1 MYH10 MYH15 MYH9 MYL11 MYL12A MYL12B MYL5 MYL6 MYL6B MYL9 MYLIP MYLK
MYLK4 MYNN MYO10 MYO15B MYO18A MYO18B MYO19 MYO1A MYO1B MYO1C MYO1D MYO1E MYO3A MYO5A MYO5B MYO5C MYO6 MYO9A MYO9B MYOCD MYOF MYOM1 MYOM2 MYORG MYOZ3
MYPN MYPOP MYSM1 MYZAP MZB1 MZF1 MZT1 MZT2A MZT2B N4BP1 N4BP2 N4BP2L2 NAA10 NAA15 NAA16 NAA20 NAA25 NAA30 NAA35 NAA38 NAA40 NAA50 NAA60 NAA80 NAAA
NAALAD2 NAALADL2 NAB1 NAB2 NABP1 NABP2 NACA NACC1 NACC2 NADK NADK2 NADSYN1 NAE1 NAF1 NAGA NAGK NAGLU NAGPA NAGS NAIF1 NALCN NAMPT NANOS3 NANP NANS
NAP1L1 NAP1L4 NAPA NAPB NAPEPLD NAPG NARF NARS1 NARS2 NASP NAT10 NAT14 NAT9 NATD1 NAV2 NAV3 NAXD NAXE NBAS NBEA NBEAL1 NBEAL2 NBL1 NBN NBPF1
NBPF11 NBPF12 NBPF14 NBPF15 NBPF3 NBPF9 NBR1 NCAPD2 NCAPD3 NCAPG NCAPG2 NCAPH NCAPH2 NCBP1 NCBP2 NCBP2AS2 NCBP3 NCDN NCEH1 NCK1 NCK2 NCKAP1 NCKAP1L NCKAP5L NCKIPSD
NCLN NCOA1 NCOA2 NCOA3 NCOA4 NCOA5 NCOA6 NCOA7 NCOR1 NCOR2 NCS1 NCSTN NDC80 NDE1 NDEL1 NDFIP1 NDFIP2 NDN NDNF NDOR1 NDRG1 NDRG3 NDRG4 NDST1 NDST2
NDUFA11 NDUFA12 NDUFA13 NDUFA2 NDUFA3 NDUFA5 NDUFA6 NDUFA7 NDUFA8 NDUFA9 NDUFAB1 NDUFAF1 NDUFAF2 NDUFAF3 NDUFAF4 NDUFAF5 NDUFAF6 NDUFAF7 NDUFAF8 NDUFB1 NDUFB10 NDUFB11 NDUFB2 NDUFB3 NDUFB4
NDUFB5 NDUFB6 NDUFB7 NDUFB8 NDUFB9 NDUFC1 NDUFC2 NDUFC2-KCTD14 NDUFS1 NDUFS2 NDUFS3 NDUFS4 NDUFS5 NDUFS6 NDUFS7 NDUFS8 NDUFV1 NDUFV2 NDUFV3 NEBL NECAB1 NECAB3 NECAP1 NECAP2 NECTIN1
NECTIN3 NEDD4 NEDD4L NEDD8 NEDD8-MDP1 NEDD9 NEFM NEGR1 NEIL1 NEIL2 NEIL3 NEK1 NEK10 NEK11 NEK4 NEK6 NEK7 NEK8 NEK9 NELFA NELFB NELFCD NELFE NEMF NEMP1
NEMP2 NENF NEO1 NES NET1 NETO1 NETO2 NEU1 NEU2 NEU3 NEURL1 NEURL1B NEURL2 NEUROD1 NEUROG3 NEXN NF1 NF2 NFASC NFAT5 NFATC2 NFATC2IP NFATC3 NFATC4 NFE2
NFE2L1 NFE2L2 NFE2L3 NFIA NFIB NFIC NFIL3 NFIX NFKB1 NFKB2 NFKBIA NFKBID NFKBIL1 NFKBIZ NFRKB NFS1 NFU1 NFX1 NFXL1 NFYA NFYB NFYC NGDN NGEF NGLY1
NGRN NHEJ1 NHERF1 NHERF2 NHLH2 NHLRC1 NHLRC2 NHLRC3 NHP2 NHSL1 NHSL3 NIBAN1 NIBAN2 NIBAN3 NICN1 NICOL1 NID1 NID2 NIF3L1 NIFK NIM1K NIN NINJ2 NINL NIP7
NIPA1 NIPA2 NIPAL1 NIPAL3 NIPAL4 NIPBL NIPSNAP1 NIPSNAP2 NIPSNAP3A NIPSNAP3B NISCH NIT1 NIT2 NKAIN2 NKAIN4 NKAP NKAPD1 NKAPL NKIRAS1 NKIRAS2 NKRF NKTR NKX2-2 NKX2-4 NKX2-5
NKX6-1 NLE1 NLGN1 NLGN2 NLK NLN NLRC5 NLRP1 NLRP11 NLRP14 NLRP3 NLRX1 NMB NMD3 NME1 NME2 NME3 NME4 NME6 NME7 NMNAT1 NMNAT2 NMRAL1 NMRK1 NMRK2
NMT1 NMT2 NMU NNMT NNT NOA1 NOAZFP NOB1 NOC2L NOC3L NOC4L NOCT NOD1 NODAL NOG NOL10 NOL11 NOL12 NOL3 NOL4 NOL4L NOL7 NOL8 NOL9 NOLC1
NOM1 NOMO1 NOMO2 NOMO3 NONO NOP10 NOP14 NOP16 NOP2 NOP53 NOP56 NOP58 NOP9 NOPCHAP1 NOS3 NOSIP NOTCH1 NOTCH4 NOVA1 NOX4 NOX5 NOXA1 NPAS1 NPAS2 NPAS3
NPAT NPC1 NPC2 NPEPL1 NPEPPS NPHP1 NPHP3 NPHS1 NPIPB2 NPL NPLOC4 NPM1 NPM3 NPNT NPPC NPR1 NPR3 NPRL2 NPRL3 NPTN NPTX1 NPTX2 NPY NPY1R NQO1
NQO2 NR0B1 NR1D1 NR1D2 NR1H2 NR1H3 NR2C1 NR2C2 NR2C2AP NR2F1 NR2F2 NR2F6 NR3C1 NR3C2 NR4A1 NR4A2 NR4A3 NR5A2 NR6A1 NRARP NRAS NRBF2 NRBP1 NRBP2 NRDC
NRDE2 NREP NRF1 NRG1 NRG2 NRG3 NRG4 NRIP1 NRM NRN1 NRP1 NRP2 NRROS NRSN2 NRXN1 NRXN2 NRXN3 NSA2 NSD1 NSD2 NSD3 NSDHL NSFL1C NSL1 NSMAF
NSMCE1 NSMCE2 NSMCE3 NSMCE4A NSMF NSRP1 NSUN2 NSUN3 NSUN4 NSUN6 NT5C NT5C2 NT5C3A NT5C3B NT5DC1 NT5DC2 NT5DC3 NT5E NT5M NTAQ1 NTHL1 NTM NTMT1 NTN4 NTN5
NTNG1 NTPCR NTRK2 NTRK3 NTS NUAK1 NUB1 NUBP1 NUBP2 NUBPL NUCB1 NUCB2 NUCKS1 NUCLEOLIN NUDC NUDCD1 NUDCD2 NUDCD3 NUDT1 NUDT11 NUDT12 NUDT14 NUDT16 NUDT16L1 NUDT18
NUDT19 NUDT2 NUDT22 NUDT3 NUDT4 NUDT4B NUDT5 NUDT6 NUDT7 NUDT8 NUDT9 NUF2 NUFIP2 NUGGC NUMA1 NUMB NUMBL NUP107 NUP133 NUP153 NUP155 NUP160 NUP188 NUP205 NUP210
NUP214 NUP35 NUP37 NUP42 NUP43 NUP50 NUP54 NUP58 NUP62 NUP85 NUP88 NUP93 NUP98 NUPR1 NUS1 NUSAP1 NUTF2 NUTM1 NVL NXF1 NXN NXNL2 NXPE3 NXPH3 NXT1
NXT2 NYAP1 NYX OAF OARD1 OAS3 OASL OAT OAZ1 OAZ2 OAZ3 OBI1 OBSCN-AS1 OBSL1 OCEL1 OCIAD1 OCIAD2 OCLN ODAD1 ODAD2 ODAD3 ODAD4 ODAPH ODC1 ODF2L
ODR4 OFD1 OGA OGDH OGDHL OGFOD2 OGFOD3 OGFR OGFRL1 OGG1 OGT OIP5 OLA1 OLFM2 OLFML2A OLFML2B OLFML3 OLIG2 OMA1 ONECUT1 ONECUT2 OPA1 OPA3 OPHN1 OPN3
OPN4 OPN5 OPRL1 OPTN OR10A3 OR10AD1 OR1A1 OR2AG2 ORAI1 ORAI2 ORC1 ORC2 ORC3 ORC4 ORC5 ORC6 ORMDL1 ORMDL2 ORMDL3 OS9 OSBP OSBPL10 OSBPL11 OSBPL1A OSBPL2
OSBPL3 OSBPL5 OSBPL6 OSBPL7 OSBPL8 OSBPL9 OSCAR OSCP1 OSER1 OSGEP OSGEPL1 OSGIN1 OSGIN2 OSMR OSR1 OSR2 OST4 OSTC OSTF1 OSTM1 OTP OTUB1 OTUD1 OTUD3 OTUD4
OTUD5 OTUD6B OTUD7A OTUD7B OTULIN OTX1 OXA1L OXCT1 OXGR1 OXLD1 OXNAD1 OXR1 OXSM OXSR1 OXTR P2RX4 P2RX5 P2RX6 P2RX7 P2RY1 P2RY6 P3H1 P3H3 P3H4 P4HA1
P4HA2 P4HB P4HTM PA2G4 PAAF1 PAAT PABIR1 PABIR2 PABIR3 PABPC1 PABPC1L PABPC4 PABPN1 PACC1 PACRG PACRGL PACS1 PACS2 PACSIN1 PACSIN2 PACSIN3 PADI2 PAF1 PAFAH1B1 PAFAH1B3
PAFAH2 PAG1 PAGR1 PAICS PAIP1 PAIP2 PAIP2B PAK1 PAK1IP1 PAK2 PAK4 PAK5 PALB2 PALD1 PALLD PALM PALM2AKAP2 PALM3 PALMD PALS1 PALS2 PAM PAM16 PAN2 PAN3
PANK1 PANK2 PANK3 PANK4 PANO1 PANX1 PAOX PAPOLA PAPOLG PAPPA PAPSS1 PAPSS2 PAQR3 PAQR4 PAQR5 PAQR8 PAQR9 PARD3 PARD3B PARD6A PARD6B PARD6G PARK7 PARL PARN
PARP1 PARP10 PARP12 PARP14 PARP16 PARP2 PARP3 PARP4 PARP6 PARP8 PARP9 PARPBP PARS2 PARVA PARVB PASK PATJ PATL1 PATL2 PATZ1 PAWR PAX1 PAX2 PAX3 PAX6
PAX8 PAXBP1 PAXIP1 PAXX PBDC1 PBK PBRM1 PBX1 PBX2 PBX3 PBXIP1 PC PCBD2 PCBP1 PCBP2 PCBP3 PCBP4 PCCA PCCB PCDH1 PCDH17 PCDH18 PCDH7 PCDH9 PCDHAC2
PCDHB13 PCDHB16 PCDHGA11 PCDHGB1 PCDHGB4 PCDHGB5 PCDHGB7 PCDHGC3 PCDHGC4 PCED1A PCED1B PCF11 PCGF1 PCGF2 PCGF3 PCGF5 PCGF6 PCID2 PCIF1 PCK2 PCLAF PCLO PCM1 PCMT1 PCMTD1
PCMTD2 PCNA PCNP PCNT PCNX1 PCNX2 PCNX3 PCNX4 PCOLCE PCSK1 PCSK1N PCSK4 PCSK5 PCSK6 PCSK7 PCTP PCYOX1 PCYOX1L PCYT1A PCYT2 PDAP1 PDCD1 PDCD10 PDCD11 PDCD1LG2
PDCD2 PDCD2L PDCD4 PDCD5 PDCD6 PDCD6IP PDCD7 PDCL PDCL3 PDE10A PDE11A PDE12 PDE1A PDE1B PDE3A PDE3B PDE4A PDE4B PDE4C PDE4D PDE4DIP PDE5A PDE6D PDE7A PDE7B
PDE8A PDF PDGFA PDGFB PDGFC PDGFRA PDGFRB PDGFRL PDHA1 PDHB PDHX PDIA3 PDIA4 PDIA5 PDIK1L PDK1 PDK2 PDK3 PDLIM1 PDLIM3 PDLIM4 PDLIM5 PDLIM7 PDP1 PDP2
PDPN PDPR PDRG1 PDS5A PDS5B PDSS1 PDSS2 PDXDC1 PDXK PDXP PDZD11 PDZD2 PDZD7 PDZD8 PEA15 PEAK1 PEBP1 PECR PEDS1 PEDS1-UBE2V1 PEF1 PEG10 PELI1 PELI2 PELI3
PELO PELP1 PEMT PEPD PER1 PER2 PER3 PERM1 PERP PES1 PET100 PET117 PEX1 PEX10 PEX11A PEX11B PEX11G PEX12 PEX13 PEX14 PEX16 PEX19 PEX26 PEX3 PEX39
PEX5 PEX6 PEX7 PFAS PFDN1 PFDN2 PFDN4 PFDN5 PFDN6 PFKFB1 PFKFB2 PFKFB3 PFKFB4 PFKL PFKM PFKP PFN1 PFN2 PFN3 PFN4 PGAM1 PGAM5 PGAP1 PGAP2 PGAP3
PGAP4 PGBD1 PGBD2 PGBD3 PGBD4 PGD PGGT1B PGK1 PGLS PGLYRP4 PGM1 PGM2 PGM2L1 PGM3 PGP PGPEP1 PGRMC1 PGRMC2 PGS1 PHACTR2 PHACTR4 PHAF1 PHAX PHB1 PHB2
PHC1 PHC2 PHC3 PHETA1 PHF1 PHF10 PHF11 PHF12 PHF13 PHF14 PHF19 PHF2 PHF20 PHF20L1 PHF21A PHF21B PHF23 PHF24 PHF3 PHF5A PHF6 PHF7 PHF8 PHIP PHKA1
PHKA2 PHKB PHKG2 PHLDA1 PHLDA3 PHLDB2 PHLDB3 PHLPP1 PHOSPHO1 PHOSPHO2 PHPT1 PHRF1 PHTF1 PHTF2 PHYH PHYHIP PHYKPL PI4K2A PI4K2B PI4KA PI4KB PIANP PIAS1 PIAS2 PIAS3
PIAS4 PIBF1 PICALM PICK1 PID1 PIDD1 PIERCE1 PIERCE2 PIEZO1 PIEZO2 PIF1 PIGA PIGB PIGBOS1 PIGC PIGF PIGG PIGH PIGK PIGL PIGM PIGN PIGO PIGP PIGQ
PIGS PIGT PIGU PIGV PIGW PIGX PIGY PIGZ PIH1D1 PIH1D2 PIK3AP1 PIK3C2A PIK3C2B PIK3C3 PIK3CA PIK3CB PIK3CD PIK3CG PIK3IP1 PIK3R1 PIK3R2 PIK3R3 PIK3R5 PIKFYVE PIM1
PIM2 PIM3 PIMREG PIN1 PIN4 PINK1 PINLYP PINX1 PIP4K2A PIP4K2B PIP4K2C PIP4P1 PIP4P2 PIP5K1A PIP5K1B PIP5K1C PIPOX PISD PITHD1 PITPNA PITPNB PITPNC1 PITPNM1 PITPNM2 PITRM1
PITX2 PITX3 PJA2 PJVK PKD1 PKD1L2 PKD2L2 PKDCC PKIA PKIB PKIG PKM PKMYT1 PKN1 PKN2 PKNOX1 PKNOX2 PKP2 PKP3 PKP4 PLA2G12A PLA2G15 PLA2G4B PLA2G4C PLA2G4F
PLA2G6 PLA2R1 PLAA PLAAT1 PLAAT3 PLAAT4 PLAC8 PLAG1 PLAGL1 PLAGL2 PLAT PLAU PLAUR PLB1 PLCB1 PLCB3 PLCB4 PLCD1 PLCD4 PLCG1 PLCH1 PLCL1 PLCXD2 PLD1 PLD2
PLD3 PLD6 PLEC PLEK2 PLEKHA1 PLEKHA2 PLEKHA3 PLEKHA4 PLEKHA5 PLEKHA6 PLEKHA7 PLEKHA8 PLEKHB1 PLEKHB2 PLEKHF1 PLEKHF2 PLEKHG1 PLEKHG2 PLEKHG3 PLEKHG4 PLEKHG4B PLEKHG5 PLEKHH1 PLEKHH2 PLEKHH3
PLEKHJ1 PLEKHM1 PLEKHM2 PLEKHM3 PLEKHO1 PLEKHO2 PLGRKT PLIN1 PLK1 PLK2 PLK3 PLK4 PLOD1 PLOD2 PLOD3 PLPBP PLPP1 PLPP3 PLPP5 PLPP6 PLPP7 PLPPR1 PLPPR2 PLRG1 PLS1
PLS3 PLSCR1 PLSCR3 PLSCR4 PLTP PLXDC1 PLXNA2 PLXNC1 PLXND1 PM20D2 PMAIP1 PMEL PMEPA1 PMF1 PMFBP1 PML PMM2 PMP22 PMPCA PMPCB PMS1 PMS2 PMVK PNISR PNKD
PNKP PNMA1 PNMT PNN PNO1 PNP PNPLA3 PNPLA4 PNPLA6 PNPLA7 PNPLA8 PNPO PNPT1 PNRC1 PNRC2 POC1A POC1B POC5 PODXL PODXL2 POFUT1 POFUT2 POFUT3 POFUT4 POGK
POGLUT1 POGLUT3 POGZ POLA1 POLA2 POLB POLD1 POLD2 POLD3 POLD4 POLDIP2 POLDIP3 POLE POLE2 POLE3 POLE4 POLG POLG2 POLH POLI POLK POLL POLM POLN POLQ
POLR1A POLR1B POLR1C POLR1D POLR1E POLR1F POLR1G POLR1H POLR2A POLR2B POLR2C POLR2D POLR2E POLR2F POLR2G POLR2H POLR2I POLR2J POLR2J2 POLR2J3 POLR2K POLR2L POLR2M POLR3A POLR3B
POLR3C POLR3D POLR3F POLR3G POLR3GL POLR3H POLR3K POLRMT POM121 POM121C POM121L2 POMGNT1 POMGNT2 POMK POMP POMT1 POMT2 PON2 POP1 POP4 POP5 POP7 POPDC1 POR PORCN
POT1 POU2F1 POU2F2 POU3F2 POU4F1 POU5F1 POU6F1 POU6F2 PPA1 PPA2 PPAN PPARA PPARD PPARG PPARGC1A PPARGC1B PPAT PPCDC PPCS PPDPF PPFIA1 PPFIA3 PPFIA4 PPFIBP1 PPFIBP2
PPHLN1 PPIA PPIB PPIC PPID PPIE PPIF PPIG PPIH PPIL1 PPIL2 PPIL3 PPIL4 PPIL6 PPIP5K2 PPM1A PPM1B PPM1D PPM1F PPM1G PPM1H PPM1K PPM1L PPM1M PPM1N
PPME1 PPOX PPP1CA PPP1CB PPP1CC PPP1R10 PPP1R11 PPP1R12A PPP1R12B PPP1R12C PPP1R13L PPP1R14B PPP1R14C PPP1R15B PPP1R16A PPP1R18 PPP1R2 PPP1R21 PPP1R35 PPP1R37 PPP1R3C PPP1R3D PPP1R3E PPP1R3F PPP1R3G
PPP1R42 PPP1R7 PPP1R8 PPP1R9A PPP1R9B PPP2CA PPP2R1A PPP2R1B PPP2R2A PPP2R2B PPP2R2D PPP2R3B PPP2R3C PPP2R5A PPP2R5B PPP2R5C PPP2R5D PPP2R5E PPP3CA PPP3CB PPP3CC PPP3R1 PPP4R1 PPP4R2 PPP4R3A
PPP4R3B PPP4R4 PPP5C PPP5D1P PPP6C PPP6R1 PPP6R2 PPP6R3 PPRC1 PPT1 PPT2 PPTC7 PPWD1 PQBP1 PRADC1 PRAF2 PRAG1 PRAME PRC1 PRCC PRDM1 PRDM10 PRDM11 PRDM14 PRDM15
PRDM2 PRDM4 PRDM5 PRDM8 PRDX1 PRDX2 PRDX3 PRDX4 PRDX5 PRDX6 PREB PRELID1 PRELID2 PRELID3A PRELID3B PREP PREPL PREX1 PRH1 PRICKLE1 PRICKLE2 PRICKLE4 PRIM1 PRIM2 PRIMPOL
PRKAA1 PRKAB1 PRKAB2 PRKACA PRKACB PRKAG1 PRKAG2 PRKAG3 PRKAR1A PRKAR1B PRKAR2A PRKAR2B PRKCA PRKCE PRKCG PRKCH PRKCI PRKCQ PRKCSH PRKCZ PRKD1 PRKD2 PRKD3 PRKDC PRKG1
PRKG2 PRKN PRKRA PRKRIP1 PRLR PRMT1 PRMT2 PRMT2IP PRMT3 PRMT5 PRMT6 PRMT7 PRMT9 PRND PRNP PROCA1 PROCR PROK2 PROKR1 PRORP PROS1 PROSER1 PROSER2 PROSER3 PROX1
PRP4K PRPF18 PRPF3 PRPF31 PRPF38A PRPF38B PRPF39 PRPF4 PRPF40A PRPF40B PRPF6 PRPF8 PRPH PRPS1 PRPSAP1 PRPSAP2 PRR11 PRR12 PRR13 PRR14 PRR14L PRR15 PRR16 PRR25 PRR29
PRR3 PRR34 PRR36 PRR4 PRR5 PRR5-ARHGAP8 PRR5L PRR7 PRRC1 PRRC2B PRRC2C PRRG1 PRRG2 PRRG4 PRRT1 PRRT2 PRRT3 PRRX1 PRSS12 PRSS16 PRSS23 PRSS27 PRSS35 PRSS36 PRTFDC1
PRTG PRUNE1 PRUNE2 PRXL2A PRXL2B PRXL2C PSAP PSAT1 PSCA PSD PSD3 PSEN1 PSEN2 PSENEN PSG1 PSG2 PSG4 PSG7 PSIP1 PSKH1 PSMA1 PSMA2 PSMA3 PSMA4 PSMA5
PSMA6 PSMA7 PSMB1 PSMB10 PSMB2 PSMB3 PSMB4 PSMB5 PSMB6 PSMB7 PSMB8 PSMB9 PSMC1 PSMC2 PSMC3 PSMC3IP PSMC4 PSMC5 PSMC6 PSMD1 PSMD10 PSMD11 PSMD12 PSMD13 PSMD14
PSMD2 PSMD3 PSMD4 PSMD5 PSMD6 PSMD7 PSMD8 PSMD9 PSME1 PSME2 PSME3 PSME3IP1 PSMF1 PSMG1 PSMG2 PSMG3 PSMG4 PSORS1C1 PSPC1 PSPH PSRC1 PSTK PTAR1 PTBP1 PTBP2
PTBP3 PTCD1 PTCD2 PTCD3 PTCHD4 PTDSS1 PTDSS2 PTEN PTER PTGER2 PTGER4 PTGES PTGES2 PTGES3 PTGES3L PTGFRN PTGIR PTGIS PTGR1 PTGR2 PTGR3 PTGS2 PTH1R PTK2 PTK2B
PTK6 PTK7 PTMA PTMS PTOV1 PTP4A1 PTP4A2 PTP4A3 PTPA PTPDC1 PTPMT1 PTPN1 PTPN11 PTPN12 PTPN13 PTPN14 PTPN18 PTPN2 PTPN20 PTPN21 PTPN22 PTPN23 PTPN3 PTPN4 PTPN6
PTPN9 PTPRA PTPRB PTPRD PTPRE PTPRG PTPRH PTPRJ PTPRK PTPRM PTPRQ PTPRS PTPRU PTRH2 PTRHD1 PTS PTTG1 PTTG1IP PTX3 PUDP PUF60 PUM1 PUM2 PUM3 PURA
PURB PURG PUS1 PUS10 PUS3 PUS7 PUS7L PUSL1 PVR PWP1 PWWP2A PWWP2B PWWP3A PXDC1 PXDN PXK PXMP2 PXMP4 PXN PXT1 PXYLP1 PYCR1 PYCR2 PYGB PYGL
PYGM PYGO1 PYM1 PYROXD1 PYROXD2 PYURF PYY QARS1 QDPR QKI QNG1 QPCT QPCTL QPRT QRFPR QRICH1 QRSL1 QSER1 QSOX2 QTGAL QTMAN QTRT1 QTRT2 R3HCC1 R3HCC1L
R3HDM1 R3HDM2 R3HDM4 RAB10 RAB11A RAB11B RAB11FIP2 RAB11FIP3 RAB11FIP5 RAB12 RAB13 RAB14 RAB18 RAB19 RAB1A RAB1B RAB20 RAB21 RAB22A RAB23 RAB24 RAB27A RAB27B RAB28 RAB29
RAB30 RAB31 RAB32 RAB33B RAB34 RAB35 RAB36 RAB37 RAB3A RAB3B RAB3C RAB3D RAB3GAP2 RAB3IP RAB40C RAB4A RAB4B RAB5A RAB5C RAB5IF RAB6A RAB6B RAB7A RAB8A RAB8B
RAB9A RABAC1 RABEP1 RABEP2 RABEPK RABGAP1 RABGAP1L RABGEF1 RABGGTA RABGGTB RABIF RABL2A RABL2B RABL3 RABL6 RAC1 RAC2 RAC3 RACGAP1 RACK1 RAD1 RAD17 RAD18 RAD21 RAD21L1
RAD23A RAD23B RAD50 RAD51 RAD51AP1 RAD51B RAD51C RAD51D RAD52 RAD54B RAD54L RAD9A RAD9B RADIL RADX RAE1 RAET1G RAET1L RAF1 RAG1 RAG2 RAI1 RAI14 RALA RALBP1
RALGAPA1 RALGAPA2 RALGAPB RALGDS RALGPS1 RALGPS2 RALY RAMAC RAN RANBP1 RANBP10 RANBP2 RANBP3 RANBP3L RANBP6 RANBP9 RANGAP1 RANGRF RAP1A RAP1B RAP1GAP RAP1GDS1 RAP2A RAP2B RAP2C
